# establishment of protein localization to telomere

Organism: Macaca mulatta
Source: Gene Ontology annotations
Aspect: biological process
Evidence codes: IEA electronic annotation

The directed movement of a protein to a specific location in the telomeric region of a chromosome.

Genes annotated directly: involved in, IEA (6):
ACD, BRCA2, NABP2, POT1, TERT, ZNF827

Identifier: GO:0070200
Synonyms: establishment of protein localisation to telomere; establishment of protein localization to chromosome, telomeric region
Parent terms: is a establishment of protein localization to chromosome
